GO term: regulation of complement activation
Species: Canis lupus familiaris
Database: Gene Ontology annotations
Description: Any process that modulates the frequency, rate or extent of complement activation.
Identifier: GO:0030449
Synonyms: regulation of complement cascade
Parent terms: is a regulation of immune effector process; is a regulation of humoral immune response
Regulates: regulates complement activation
Child terms with annotated genes: regulation of complement activation, lectin pathway (2); regulation of activation of membrane attack complex (3); regulation of complement activation, classical pathway (6); regulation of complement activation, alternative pathway (3); negative regulation of complement activation (11); positive regulation of complement activation (4)
Aspect: biological process
Evidence codes: IEA electronic annotation

Genes annotated directly (2):
- SUSD4 (sushi domain containing 4): involved in, IEA
- C1QBP (complement C1q binding protein): involved in, IEA

Further genes annotated to more specific terms (14):
- A0A8I3S1U9
- A2M (alpha-2-macroglobulin)
- C3 (complement C3)
- C4BPB (complement component 4 binding protein beta)
- CD59 (CD59 molecule)
- CFP (complement factor properdin)
- CLU (clusterin)
- IL1B (interleukin 1 beta)
- LOC100855476 (C4b-binding protein alpha chain-like)
- LOC102156626 (membrane cofactor protein-like)
- LOC490269 (complement receptor type 2)
- PHB1 (prohibitin 1)
- SERPING1 (serpin family G member 1)
- VSIG4 (V-set and immunoglobulin domain containing 4)
